Transcriptional regulation of brown and beige adipocyte differentiation
Homo sapiens, Harmonizome dataset Reactome Pathways 2024

Link: https://reactome.org/PathwayBrowser/#/R-HSA-9843743
Set type: pathway
Association: protein-pathway associations from curated pathways
Measurement: association by literature curation

Genes (31):
- BMP7 (bone morphogenetic protein 7)
- CHD3 (chromodomain helicase DNA binding protein 3)
- CHD4 (chromodomain helicase DNA binding protein 4)
- CIDEA (cell death inducing DFFA like effector a)
- COX7A1 (cytochrome c oxidase subunit 7A1)
- DIO2 (iodothyronine deiodinase 2)
- EBF2 (EBF transcription factor 2)
- ELOVL3 (ELOVL fatty acid elongase 3)
- GATAD2A (GATA zinc finger domain containing 2A)
- GATAD2B (GATA zinc finger domain containing 2B)
- HDAC1 (histone deacetylase 1)
- HDAC2 (histone deacetylase 2)
- HNRNPU (heterogeneous nuclear ribonucleoprotein U)
- MBD3 (methyl-CpG binding domain protein 3)
- MTA1 (metastasis associated 1)
- MTA2 (metastasis associated 1 family member 2)
- MTA3 (metastasis associated 1 family member 3)
- NCOA1 (nuclear receptor coactivator 1)
- PAQR9 (progestin and adipoQ receptor family member 9)
- PPARA (peroxisome proliferator activated receptor alpha)
- PPARG (peroxisome proliferator activated receptor gamma)
- PPARGC1A (PPARG coactivator 1 alpha)
- PPARGC1B (PPARG coactivator 1 beta)
- PRDM16 (PR/SET domain 16)
- RBBP4 (RB binding protein 4, chromatin remodeling factor)
- RBBP7 (RB binding protein 7, chromatin remodeling factor)
- RXRA (retinoid X receptor alpha)
- SMAD1 (SMAD family member 1)
- SMAD4 (SMAD family member 4)
- UCP1 (uncoupling protein 1)
- ZNF423 (zinc finger protein 423)
